Organism: Schizosaccharomyces pombe
Source: PomBase single-locus phenotype annotations

Genes whose perturbation gives this phenotype (37):
- SPOM_SPAC11E3.12 (uncharacterized protein): SPAC11E3.12delta (deletion, cell viability assay) PMID:34984977
- duf89 (cobalt/nickel-dependent phosphatase): duf89delta (deletion, cell viability assay) PMID:34984977
- kgd1 (alpha-ketoglutarate dehydrogenase): kgd1delta (deletion, cell growth assay) PMID:34984977
- reb1 (RNA polymerase I transcription termination factor/ RNA polymerase II transcription factor Reb1): reb1delta (deletion, cell growth assay) PMID:34984977
- mrpl39 (mitochondrial ribosomal protein subunit bL33m): mrpl39delta (deletion, cell growth assay) PMID:34984977
- SPOM_SPAC4H3.04C (uncharacterized protein): SPAC4H3.04cdelta (deletion, cell growth assay) PMID:34984977
- img2 (mitochondrial 54S ribosomal protein mL49): img2delta (deletion, cell growth assay) PMID:34984977
- mrc1 (claspin): mrc1delta (deletion, cell viability assay) PMID:34984977
- sce3 (translation initiation factor): sce3delta (deletion, cell viability assay) PMID:34984977
- SPOM_SPAC227.17C (uncharacterized protein): rea1delta (deletion, cell growth assay) PMID:34984977
- cqd1 (ABC1 kinase family protein): cqd1delta (deletion, cell growth assay) PMID:34984977
- mef2 (mitochondrial translation elongation factor G): gfm2delta (deletion, cell growth assay) PMID:34984977
- wee1 (protein kinase Wee1): wee1delta (deletion, cell growth assay) PMID:26804466
- plb1 (lysophospholipase 1): plb1delta (deletion, cell growth assay) PMID:34984977
- mib1 (DNAJC11 family protein): mib1delta (deletion, cell viability assay) PMID:34984977
- rsv1 (DNA-binding transcription repressor Rsv1): rsv1delta (deletion, cell growth assay) PMID:9372444
- elp3 (elongator complex histone acetyltransferase subunit Elp3): elp3delta (deletion, cell growth assay) PMID:34984977
- hba1 (Ran GTPase-binding protein Hba1): caf1-21 (partial_amino_acid_deletion, Not assayed or wild type, cell growth assay) PMID:9894913
- rps2402 (40S ribosomal protein eS24): rps2402delta (deletion, cell growth assay) PMID:34984977
- gpd2 (glycerol-3-phosphate dehydrogenase Gpd2): gpd2delta (deletion, cell growth assay) PMID:34984977
- dbl2 (DNA recombination protein Dbl2): dbl2delta (deletion, cell growth assay) PMID:34984977
- SPOM_SPCC1494.08C (uncharacterized protein): SPCC1494.08cdelta (deletion, cell growth assay) PMID:34984977
- sck1 (serine/threonine protein kinase S6K family Sck1): sck1delta (deletion, cell growth assay) PMID:34984977
- dad2 (DASH complex subunit Dad2): dad2delta (deletion, cell growth assay) PMID:34984977
- php5 (CCAAT-binding factor complex histone fold subunit Php5): php5delta (deletion, cell growth assay) PMID:34984977
- wis1 (mitogen-activated protein kinase kinase Wis1): wis1delta (deletion, cell growth assay) PMID:34984977
- sdh1 (succinate dehydrogenase Sdh1): sdh1delta (deletion, cell growth assay) PMID:34984977
- gpa2 (heterotrimeric G protein alpha-2 subunit Gpa2): gpa2-R176H (amino_acid_mutation, Not assayed or wild type, cell growth assay) PMID:19266076
- exg1 (cell wall glucan 1,6-beta-glucosidase Exg1): exg1delta (deletion, cell growth assay) PMID:34984977
- sdh2 (succinate dehydrogenase iron-sulfur subunit protein): sdh2delta (deletion, cell growth assay) PMID:34984977
- pka1 (cAMP-dependent protein kinase catalytic subunit Pka1): pka1delta (deletion, cell growth assay) PMID:34984977
- ppr4 (translation regulator Ppr4): ppr4delta (deletion, cell growth assay) PMID:34984977
- cdc2 (cyclin-dependent protein kinase Cdk1/Cdc2): cdc2-as (amino_acid_mutation, Not assayed or wild type, cell growth assay) PMID:37128864
- tif310 (translation initiation factor eIF3j (p35)): tif310delta (deletion, cell growth assay) PMID:34984977
- elp6 (elongator complex subunit Elp6): elp6delta (deletion, cell growth assay) PMID:34984977
- rrf1 (translation termination factor Rrf1): rrf1delta (deletion, cell growth assay) PMID:34984977
- mtg1 (GTPase Mtg1): mtg1delta (deletion, cell growth assay) PMID:34984977

Further genes annotated to more specific terms (18):
wdr44, tpp1, atg1801, rst2, gld1, hsp3101, tor1, hsp3103, pyp1, gpx1, hsp3105, pht1, sdj1, bot1, hsp3104, rpl3202, SPOM_SPNCRNA.941, hsp3102

Phenotype: loss of viability upon glucose starvation
A cell population phenotype in which a smaller than normal proportion of cells in the population remains viable when cells the population are subject to glucose starvation.
Identifier: FYPO:0004162
Synonyms: decreased viability upon glucose starvation; loss of cell population viability upon glucose starvation; loss of viability upon glucose depletion; loss of viability upon glucose deprivation; reduced viability upon glucose starvation
Parent terms: is a loss of viability upon nutrient depletion
Child terms with annotated genes: loss of viability in stationary phase upon glucose starvation (39)
